Gene list: LINC01727
Species: Homo sapiens
Database: Enrichr library lncHUB lncRNA Co-Expression
Set type: genes whose expression correlates most with the named gene across public RNA-seq samples
Resource: https://amp.pharm.mssm.edu/lnchub/

Genes (100):
ABAT, ABCD2, ACBD7, ACSBG1, ACYP2, ASTN1, ATP1A2, ATP1B2, BAALC, CADM4, CDIP1, CERS1, CORO2B, CSPG5, CST3, DBI, DBX2, DENND2A, DPF3, DTNA, ELMOD1, ENHO, FAM107A, FEZ1, FGF1,
FOXG1, FXYD1, GDF1, GNG7, GPR37L1, GRM5, HEPACAM, HEPN1, JAM2, KAT2B, KCNF1, KCNIP1, KCNJ10, KLF15, KLHDC8A, LGI1, MAPK4, MEIG1, MLC1, MT3, NACC2, NCAN, NLGN3, OLFM2, PAX1,
PCDHGA1, PCDHGA11, PCDHGA12, PCDHGA2, PCDHGA3, PCDHGA4, PCDHGA5, PCDHGA6, PCDHGA7, PCDHGA8, PCDHGA9, PCDHGB1, PCDHGB2, PCDHGB3, PCDHGB4, PCDHGB5, PCDHGB6, PCDHGB7, PCDHGC4, PCDHGC5, PIPOX, PITHD1, PLA2G5, PLTP, PNMA8B,
POU3F2, PPP1R1C, PPP2R2B, PSD2, PTN, RGS6, SEPTIN7, SFXN5, SLC1A2, SLC1A3, SLC25A18, SLC35F1, SLC39A12, SLC6A1, SLC6A11, SLCO1C1, SLITRK3, SNN, TBATA, TRIM9, TSC22D4, TUBB2A, TUBB2B, VXN, WSCD1
